Organism: Canis lupus familiaris
Source: Gene Ontology annotations
Aspect: biological process
Evidence codes: IBA biological aspect of ancestor; IEA electronic annotation

Genes annotated directly (1):
- CXCL17 (C-X-C motif chemokine ligand 17): involved in, IBA; IEA

Genes annotated directly: involved in, IEA (14):
CX3CR1, CREB3, S100A14, CXCL12, FPR2, CCR2, DEFB124, LGMN, AIF1, MOSPD2, CCR1, HMGB1, SERPINE1, CXCL10

GO term: positive regulation of monocyte chemotaxis
Any process that increases the frequency, rate, or extent of monocyte chemotaxis.
Identifier: GO:0090026
Parent terms: is a positive regulation of leukocyte chemotaxis; is a positive regulation of mononuclear cell migration; is a regulation of monocyte chemotaxis
Regulates: positively regulates monocyte chemotaxis
